microRNA set: relaxation of cardiac muscle (GO:0055119)
Species: Mus musculus
Database: miEAA, GO Annotations indirect mature

microRNAs (44):
mmu-let-7b-5p, mmu-miR-1193-3p, mmu-miR-1251-5p, mmu-miR-145a-5p, mmu-miR-146a-3p, mmu-miR-146a-5p, mmu-miR-149-5p, mmu-miR-15a-5p, mmu-miR-181a-5p, mmu-miR-181b-5p, mmu-miR-181c-5p, mmu-miR-181d-5p, mmu-miR-1954, mmu-miR-19b-3p, mmu-miR-1b-5p, mmu-miR-223-3p, mmu-miR-24-3p, mmu-miR-26a-5p, mmu-miR-297a-5p, mmu-miR-297b-3p, mmu-miR-301b-3p, mmu-miR-30e-5p, mmu-miR-323-3p, mmu-miR-324-3p, mmu-miR-33-5p,
mmu-miR-340-5p, mmu-miR-384-3p, mmu-miR-425-5p, mmu-miR-466a-3p, mmu-miR-466b-3p, mmu-miR-466c-3p, mmu-miR-466d-3p, mmu-miR-466e-3p, mmu-miR-466f-3p, mmu-miR-466p-3p, mmu-miR-467f, mmu-miR-467g, mmu-miR-488-3p, mmu-miR-664-3p, mmu-miR-669b-5p, mmu-miR-669g, mmu-miR-741-3p, mmu-miR-7b-5p, mmu-miR-9-5p
